Organism: Homo sapiens
Source: Enrichr library Rare Diseases AutoRIF ARCHS4 Predictions
Set type: genes associated with a disease
Resource: https://amp.pharm.mssm.edu/geneshot/

Genes (200):
C5, SVIL, HP1BP3, SERPINA3, NFAT5, MED13, TRRAP, PCNX1, MCM3AP, CHD4, EVC, CNOT1, BMPR2, HERC1, COL5A1, CLASP1, PALM2AKAP2, SYNE2, LAMC1, ITIH3, LAMB2, SLC39A14, YLPM1, BLTP2, ZFP91,
UGGT1, COL4A5, NR2C2, ROCK2, DOCK1, ASXL1, HEG1, GCN1, SMG1, HDLBP, ANKFY1, ADAMTS9, PARVA, USP34, NDST1, XPO4, NOMO1, CTNNA3, TECRL, ANKRD17, DENND5A, PDLIM5, ASCC3, PRKDC, PANK3,
DYNC1H1, SAMD4A, WDFY3, APOH, HS2ST1, FSTL1, TRIP12, TASOR2, PTAR1, RALGAPB, TNPO1, ZKSCAN8, BLTP1, HERC2, KMT2A, KDM5C, CPLANE1, RRBP1, ARFGEF2, LTBP1, ITPR2, SH3PXD2A, ARHGAP35, NUFIP2, IL6ST,
PLOD2, GOLGA4, SRRM2, ANO6, SPTBN1, CHD8, ZNF704, TMEM131, NOTCH2, ANKRD52, LAMA2, FILIP1L, LAMB1, PAH, KIF13A, ATP13A3, C4A, H6PD, DDX42, BPNT2, TRIO, MTOR, AHNAK, SH3PXD2B, LPP,
KDM3B, CPD, AMBP, GTF3C1, SERPINA5, VPS13D, UBR3, DIDO1, HECTD4, SP1, ACIN1, AC013461.1, EP300, SCAF8, IGF2R, NEBL, CEMIP2, ATP2A2, PCM1, ALPK2, TPR, MTCL2, URB1, SETD7, ATRN,
PRPF8, CKAP5, PPP1R12B, SEC23A, PLCG1, WNK1, RALGAPA2, ABCC1, HECTD1, UBR5, SRCAP, NF1, LRP1, CREB3L2, CEP350, RALGAPA1, AHCTF1, IPO7, SUPT6H, BIRC6, SFPQ, AFF4, MACF1, POGZ, SETD2,
FGL1, USP24, CFI, PTPRM, KMT2D, EXOC6B, ATP2B4, STRN, EPG5, PTPRK, FAT4, FNDC3B, SPAG9, REV3L, RNF169, UTRN, TAOK1, PRRC2B, CDC42BPB, AOX1, PCNT, A2M, HUWE1, F2, NSD1,
DDX17, SEC16A, NAV2, RANBP2, KTN1, ZC3H11A, HTT, RYK, ARHGEF12, NID1, F11, VPS13C, SLK, TEAD1, DIP2B, DST, UBR4, MPDZ, AFDN, EP400, MYOCD, GBF1, SLC12A4, WDR26, MIB1

Set: Fryns syndrome
